Organism: Mus musculus
Source: Enrichr library miRTarBase 2017
Set type: experimentally supported targets of a microRNA
Resource: http://mirtarbase.mbc.nctu.edu.tw/

Genes (36):
Wars2, Naip1, Prr5l, Aoc2, Neurod6, Zscan29, Ogdh, Fam81a, Btrc, Pbld1, Creb5, Mrpl11, Nop9, Cnnm3, Dph5, Polr3k, Mpv17, Tmem69, Tnfrsf11a, Spc24, Rpl7l1, Tapbpl, Eny2, Zfp12, Irak1,
Cxcr2, Prpf18, Spesp1, Zdhhc3, Lrrc4b, Marchf2, Loxl2, Asap2, Rab11fip1, Oas3, Ociad2

Gene list: mmu-miR-466g
